Gene set: Combined immunodeficiency due to STIM1 deficiency ORPHA:317430
Species: Homo sapiens
Database: Enrichr library Orphanet Augmented 2021
Set type: genes associated with a disease
Resource: http://www.orphadata.org/

Genes (101):
- ABCA7 (ATP binding cassette subfamily A member 7)
- ABTB1 (ankyrin repeat and BTB domain containing 1)
- ADCY7 (adenylate cyclase 7)
- ADD1 (adducin 1)
- ANXA11 (annexin A11)
- APOL3 (apolipoprotein L3)
- ARAP1 (ArfGAP with RhoGAP domain, ankyrin repeat and PH domain 1)
- ARHGEF1 (Rho guanine nucleotide exchange factor 1)
- ARID5A (AT-rich interaction domain 5A)
- ARSA (arylsulfatase A)
- BTN3A1 (butyrophilin subfamily 3 member A1)
- BTN3A3 (butyrophilin subfamily 3 member A3)
- CALCOCO1 (calcium binding and coiled-coil domain 1)
- CAMTA2 (calmodulin binding transcription activator 2)
- CBX7 (chromobox 7)
- CCDC69 (coiled-coil domain containing 69)
- CCM2 (CCM2 scaffold protein)
- CTDSP1 (CTD small phosphatase 1)
- CUL9 (cullin 9)
- CYTH1 (cytohesin 1)
- DNAH1 (dynein axonemal heavy chain 1)
- EHBP1L1 (EH domain binding protein 1 like 1)
- EML3 (EMAP like 3)
- FAM53B (family with sequence similarity 53 member B)
- FBRS (fibrosin)
- FMNL1 (formin like 1)
- FOXJ2 (forkhead box J2)
- FURIN (furin, paired basic amino acid cleaving enzyme)
- GIT2 (GIT ArfGAP 2)
- GRK2 (G protein-coupled receptor kinase 2)
- GSTK1 (glutathione S-transferase kappa 1)
- IL16 (interleukin 16)
- ITGB2 (integrin subunit beta 2)
- ITGB7 (integrin subunit beta 7)
- KLF13 (KLF transcription factor 13)
- LAPTM5 (lysosomal protein transmembrane 5)
- LGALS9 (galectin 9)
- LRP10 (LDL receptor related protein 10)
- LSP1 (lymphocyte specific protein 1)
- MAN2A2 (mannosidase alpha class 2A member 2)
- MAN2B1 (mannosidase alpha class 2B member 1)
- MAN2B2 (mannosidase alpha class 2B member 2)
- MARF1 (meiosis regulator and mRNA stability factor 1)
- MAST3 (microtubule associated serine/threonine kinase 3)
- MEF2D (myocyte enhancer factor 2D)
- MINK1 (misshapen like kinase 1)
- MLLT6 (MLLT6, PHD finger containing)
- MOB3A (MOB kinase activator 3A)
- MOB3C (MOB kinase activator 3C)
- MRTFA (myocardin related transcription factor A)
- NDST2 (N-deacetylase and N-sulfotransferase 2)
- NLRC5 (NLR family CARD domain containing 5)
- PACS1 (phosphofurin acidic cluster sorting protein 1)
- PARP10 (poly(ADP-ribose) polymerase family member 10)
- PBXIP1 (PBX homeobox interacting protein 1)
- PIK3IP1 (phosphoinositide-3-kinase interacting protein 1)
- PLEKHM1 (pleckstrin homology and RUN domain containing M1)
- PNPLA6 (patatin like domain 6, lysophospholipase)
- PPM1M (protein phosphatase, Mg2+/Mn2+ dependent 1M)
- PPP6R1 (protein phosphatase 6 regulatory subunit 1)
- PTK2B (protein tyrosine kinase 2 beta)
- PTPN18 (protein tyrosine phosphatase non-receptor type 18)
- RASAL3 (RAS protein activator like 3)
- RASSF5 (Ras association domain family member 5)
- RGS14 (regulator of G protein signaling 14)
- RIN3 (Ras and Rab interactor 3)
- RNPEPL1 (arginyl aminopeptidase like 1)
- SELPLG (selectin P ligand)
- SIDT2 (SID1 transmembrane family member 2)
- SIPA1 (signal-induced proliferation-associated 1)
- SMAP2 (small ArfGAP2)
- STIM1 (stromal interaction molecule 1)
- STK40 (serine/threonine kinase 40)
- SUN2 (Sad1 and UNC84 domain containing 2)
- SUSD6 (sushi domain containing 6)
- TAPBP (TAP binding protein)
- TAPBPL (TAP binding protein like)
- TBC1D10C (TBC1 domain family member 10C)
- TBC1D17 (TBC1 domain family member 17)
- TBC1D2B (TBC1 domain family member 2B)
- TFEB (transcription factor EB)
- TGOLN2 (trans-golgi network protein 2)
- TLE5 (TLE family member 5, transcriptional modulator)
- TLN1 (talin 1)
- TMBIM1 (transmembrane BAX inhibitor motif containing 1)
- TMC8 (transmembrane channel like 8)
- TMEM63A (transmembrane protein 63A)
- TNFRSF14 (TNF receptor superfamily member 14)
- TNIP1 (TNFAIP3 interacting protein 1)
- TPP1 (tripeptidyl peptidase 1)
- TRAPPC9 (trafficking protein particle complex subunit 9)
- TSC22D4 (TSC22 domain family member 4)
- UBA7 (ubiquitin like modifier activating enzyme 7)
- USP20 (ubiquitin specific peptidase 20)
- VPS39 (VPS39 subunit of HOPS complex)
- VSIR (V-set immunoregulatory receptor)
- WAS (WASP actin nucleation promoting factor)
- WDTC1 (WD and tetratricopeptide repeats 1)
- WWP2 (WW domain containing E3 ubiquitin protein ligase 2)
- ZER1 (zyg-11 related cell cycle regulator)
- ZNF862 (zinc finger protein 862)
